# hydroxypyruvate reductase (NADH) activity

Organism: Mus musculus
Source: Gene Ontology annotations
Aspect: molecular function
Evidence codes: IBA biological aspect of ancestor; IEA electronic annotation; ISO sequence orthology

Catalysis of the reaction: (R)-glycerate + NAD+ = 3-hydroxypyruvate + NADH + H+.

Genes annotated directly (1):
- Grhpr (glyoxylate reductase/hydroxypyruvate reductase): enables, IBA; ISO; IEA

Identifier: GO:0008465
Synonyms: glycerate dehydrogenase (NAD+) activity
Parent terms: is a hydroxypyruvate reductase [NAD(P)H] activity
